Organism: Homo sapiens
Source: Enrichr library Rare Diseases GeneRIF Gene Lists
Set type: genes associated with a disease
Resource: https://www.ncbi.nlm.nih.gov/gene/about-generif

Genes (118):
- AARS1 (alanyl-tRNA synthetase 1)
- ACE (angiotensin I converting enzyme)
- AGRP (agouti related neuropeptide)
- ANO6 (anoctamin 6)
- APBB1 (amyloid beta precursor protein binding family B member 1)
- APC (APC regulator of Wnt signaling pathway)
- APEX1 (apurinic/apyrimidinic endodeoxyribonuclease 1)
- ASPA (aspartoacylase)
- ATM (ATM serine/threonine kinase)
- ATR (ATR checkpoint kinase)
- ATRX (ATRX chromatin remodeler)
- BLM (BLM RecQ like helicase)
- BOD1L1 (biorientation of chromosomes in cell division 1 like 1)
- BRCA1 (BRCA1 DNA repair associated)
- BRCA2 (BRCA2 DNA repair associated)
- BRIP1 (BRCA1 interacting DNA helicase 1)
- CAPG (capping actin protein, gelsolin like)
- CDA (cytidine deaminase)
- CDK1 (cyclin dependent kinase 1)
- CFTR (CF transmembrane conductance regulator)
- CHEK1 (checkpoint kinase 1)
- CHEK2 (checkpoint kinase 2)
- CKM (creatine kinase, M-type)
- DDX1 (DEAD-box helicase 1)
- DDX11 (DEAD/H-box helicase 11)
- DHX36 (DEAH-box helicase 36)
- DIAPH1 (diaphanous related formin 1)
- DNA2 (DNA replication helicase/nuclease 2)
- E2F1 (E2F transcription factor 1)
- ELP1 (elongator acetyltransferase complex subunit 1)
- ERCC5 (ERCC excision repair 5, endonuclease)
- ERCC6 (ERCC excision repair 6, chromatin remodeling factor)
- ERCC6L (ERCC excision repair 6 like DNA helicase)
- ESR1 (estrogen receptor 1)
- EXO1 (exonuclease 1)
- FAN1 (FANCD2 and FANCI associated nuclease 1)
- FANCC (FA complementation group C)
- FANCD2 (FA complementation group D2)
- FANCI (FA complementation group I)
- FANCM (FA complementation group M)
- FBH1 (F-box DNA helicase 1)
- FEN1 (flap structure-specific endonuclease 1)
- FGF2 (fibroblast growth factor 2)
- G6PC3 (glucose-6-phosphatase catalytic subunit 3)
- GBA1 (glucosylceramidase beta 1)
- GEN1 (GEN1 structure-specific endonuclease)
- GHRL (ghrelin and obestatin prepropeptide)
- H2AX (H2A.X variant histone)
- HELB (DNA helicase B)
- HPSE2 (heparanase 2 (inactive))
- HSP90AA1 (heat shock protein 90 alpha family class A member 1)
- KDM8 (lysine demethylase 8 (putative))
- KPNB1 (karyopherin subunit beta 1)
- LDLR (low density lipoprotein receptor)
- LIG4 (DNA ligase 4)
- MAPT (microtubule associated protein tau)
- MCOLN1 (mucolipin TRP cation channel 1)
- MLH1 (mutL homolog 1)
- MRE11 (MRE11 double strand break repair nuclease)
- MSH2 (mutS homolog 2)
- MSH6 (mutS homolog 6)
- MUS81 (MUS81 structure-specific endonuclease subunit)
- MYCN (MYCN proto-oncogene, bHLH transcription factor)
- NABP2 (nucleic acid binding protein 2)
- NBN (nibrin)
- NSMCE2 (NSE2 SUMO ligase component of SMC5/6 complex)
- NUTF2 (nuclear transport factor 2)
- OGG1 (8-oxoguanine DNA glycosylase)
- PARP1 (poly(ADP-ribose) polymerase 1)
- PDE4B (phosphodiesterase 4B)
- PKM (pyruvate kinase M1/2)
- PML (PML nuclear body scaffold)
- POLB (DNA polymerase beta)
- POLD1 (DNA polymerase delta 1, catalytic subunit)
- POLD4 (DNA polymerase delta 4, accessory subunit)
- POLE (DNA polymerase epsilon, catalytic subunit)
- POLR1A (RNA polymerase I subunit A)
- POT1 (protection of telomeres 1)
- PRKAR1A (protein kinase cAMP-dependent type I regulatory subunit alpha)
- RAD50 (RAD50 double strand break repair protein)
- RAD51 (RAD51 recombinase)
- RAD51B (RAD51 paralog B)
- RAD51C (RAD51 paralog C)
- RAD51D (RAD51 paralog D)
- RAN (RAN, member RAS oncogene family)
- RECQL (RecQ like helicase)
- RECQL4 (RecQ like helicase 4)
- RECQL5 (RecQ like helicase 5)
- RIF1 (replication timing regulatory factor 1)
- RMI1 (RecQ mediated genome instability 1)
- RMI2 (RecQ mediated genome instability 2)
- RNF4 (ring finger protein 4)
- RPA1 (replication protein A1)
- SERPINA1 (serpin family A member 1)
- SIRT1 (sirtuin 1)
- SKP2 (S-phase kinase associated protein 2)
- SLX4 (SLX4 structure-specific endonuclease subunit)
- SMPD1 (sphingomyelin phosphodiesterase 1)
- SPIDR (scaffold protein involved in DNA repair)
- SUMO2 (small ubiquitin like modifier 2)
- SUMO3 (small ubiquitin like modifier 3)
- SUPV3L1 (Suv3 like RNA helicase)
- TEP1 (telomerase associated protein 1)
- TERF2 (telomeric repeat binding factor 2)
- TNFRSF1B (TNF receptor superfamily member 1B)
- TOP1 (DNA topoisomerase I)
- TOP1MT (DNA topoisomerase I mitochondrial)
- TOP2A (DNA topoisomerase II alpha)
- TOP3A (DNA topoisomerase III alpha)
- TOPBP1 (DNA topoisomerase II binding protein 1)
- TP53 (tumor protein p53)
- TP53BP1 (tumor protein p53 binding protein 1)
- TREX1 (three prime repair exonuclease 1)
- TREX2 (three prime repair exonuclease 2)
- TTK (TTK protein kinase)
- WRN (WRN RecQ like helicase)
- XRCC5 (X-ray repair cross complementing 5)
- XRCC6 (X-ray repair cross complementing 6)

Set: Bloom syndrome
